# SNU1076 (part 2 of 2)

Organism: Homo sapiens
Source: Harmonizome dataset CCLE Cell Line Gene CNV Profiles
Set type: cell line
Association: gene-cell line associations by copy number variation of gene across cell lines
Measurement: copy number variation by microarray

cell line derived from upper_aerodigestive_tract (Cancer Cell Line Encyclopedia)

High copy number, continued:
AHNAK2, CCDC88C, C14orf180, TMEM179, CYP46A1

Low copy number (1506):
UFSP2, WWC2-AS2, LRP2BP, CDKN2AIP, HELT, WWC2, TRAPPC11, ANKRD37, LOC389247, VEGFC, UBASH3A, RWDD4, PDLIM3, CFAP96, ANKRD27, CCDC110, SNX25, ING2, CIBAR1P2, CLDN22, CLDN24, SLC25A4, CFAP97, MTX3, MTNR1A,
LOC339975, CASP3, LOC728175, CENPU, PRIMPOL, TYMP, U2AF1L4, PSENEN, IGFLR1, PROSER3, LIN37, ARHGAP33, PRODH2, HSPB6, HAUS5, RBM42, TMEM147, LOC100506469, GAPDHS, ATP4A, UPK1A, UPK1A-AS1, ETV2, ZBTB32, COX6B1,
FFAR2, SBSN, KRTDAP, DMKN, MAT1A, NEIL3, NEDD1, AGA, HAMP, USF2, LSR, DEFB136, F11-AS1, DONSON, SON, CABLES1, CRYZL1, FAT1, PALM3, DCAF15, PODNL1, IL27RA, RLN3, BRME1, CC2D1A,
F2RL3, SIN3B, KLF1, SYCE2, GCDH, DNASE2, SNORD41, IER2, STX10, NACC1, LYL1, TRMT1, MIR3945, LOC731424, LINC01093, SLED1, FAM187B, HPN, FXYD3, ZNF792, SCN1B, FXYD7, FXYD1, LGI4, GRAMD1A,
HPN-AS1, JUNB, SCGB1B2P, SCGB2B2, WTIP, GET3, TRIR, RTBDN, HOOK2, BEST2, RNASEH2A, PRDX2, MAST1, LOC284412, KCNN1, IFI30, PIK3R2, ARRDC2, IL12RB1, RPL18A, JAK3, SNORA68, AK3, RFX1, CHERP,
ZNF146, ZNF565, NPHS1, HCST, KMT2B, COX7A1, TYROBP, TBCB, POLR2I, WDR62, LRFN3, LOC100128682, MIR1305, MGC45800, GART, INSL3, B3GNT3, CYP4F3, CYP4F22, WIZ, MIR1470, RASAL3, PGLYRP2, OR10H4, ZNF605,
OR10H5, CYP4F24P, OR10H3, OR10H1, UCA1, OR7A5, OR7A17, OR7A10, OR7C1, ZNF333, TEKTL1, OR7C2, SLC1A6, CASP14, NOTCH3, MIR3188, JUND, LRRC25, MIR3189, GDF15, PGPEP1, LSM4, MIR639, DNAJB1, GIPC1,
PTGER1, ADGRE5, DDX39A, ADGRL1, LOC100507373, ASF1B, SAMD1, PRKACA, LOC113230, TOMM40, NECTIN2, APOE, LINC00905, MIR181D, MIR181C, MIR24-2, MIR27A, NANOS3, MIR23AHG, MIR23A, FAM32A, MRI1, C19orf53, YJU2B, RAB8A,
CIB3, HSH2D, ZSWIM4, MAP1S, GADD45GIP1, RAD23A, C19orf44, DAND5, UNC13A, HAUS8, FARSA, CALR, CACNA1A, FBXW9, DHPS, MAN2B1, WDR83, WDR83OS, LOC400685, ZNF599, ZNF181, ZNF302, FXYD5, KCTD15, STOX2,
TNPO2, PDCD2L, TPM4, UBA2, GPI, GARRE1, MPV17L2, IFNAR1, IL10RB-DT, DNAJC28, IFNAR2, LINC01548, IL10RB, IFNGR2, EPS15L1, WDR87, ZNF781, LOC644554, ZFP30, ZNF607, ZNF540, ZNF571-AS1, ZNF571, ZNF573, ZNF569,
TSLIG3C, SPRED3, RASGRP4, GGN, ZNF875, ZNF527, PSMD8, FBXO17, MRPS12, SARS2, FBXO27, IFNL1, IFNL2, ACP7, ZNF383, HOMER3, DDX49, COPE, NFKBIB, CCER2, LGALS4, HNRNPL, ECH1, RINL, SIRT2,
SHANK2-AS1, CCDC124, SLC5A5, MAST3, FCHO1, LINC00661, SMIM7, CAPNS1, NFKBID, APLP1, KIRREL2, SDHAF1, THAP8, CLIP3, ALKBH6, TLR3, FLJ38576, KLKB1, CYP4V2, MIR5196, CYP4F8, DPF1, KIF26B, HACL2, SYDE1,
KCNK6, YIF1B, C19orf33, CATSPERG, PPP1R14A, SPINT2, OR1I1, EPHX3, BRD4, ATP5PO, LINC00310, MRPS6, SLC5A3, SMIM11, KCNE2, IQCN, LOC729966, SSBP4, ISYNA1, NDUFB7, CLEC17A, PKN1, CALR3, MIR4531, CEACAM19,
CEACAM16, BCL3, IGSF23, BLOC1S3, CLPTM1, APOC2, BCAM, TRAPPC6A, APOC4-APOC2, RELB, CLASRP, APOC4, APOC1, GEMIN7, APOC1P1, ZNF296, PPP1R37, CBLC, KLF2, OR10H2, COMP, UBA52, REX1BD, TMEM59L, FKBP8,
KXD1, CRLF1, ELL, NXNL1, MVB12A, BST2, SLC7A10, LRP3, ZNF442, PLVAP, NR2F6, OCEL1, USE1, DDA1, GTPBP3, MRPL34, ANO8, PGLS, SLC27A1, USHBP1, ANKLE1, BABAM1, ABHD8, NIBAN3, ZNF791,
SCGB2B3P, ZNF799, ZNF564, LINC00904, ZNF30, RSPH1, OLIG1, NFIX, MEGF10, RAB3A, TMEM50B, CEBPA, CEBPA-DT, CEBPG, ZNF793, ZNF570, CAPN12, GMFG, LRFN1, ZNF546, PSMC4, MIR4530, ZFP36, MED29, PAF1,
SUPT5H, DLL3, TIMM50, PLEKHG2, ZNF780A, RPS16, SYCN, NCCRP1, LGALS14, ZNF780B, SAMD4B, CLC, LEUTX, DYRK1B, LGALS16, LGALS17A, EID2B, LOC100129935, EID2, SELENOV, LGALS13, IFNL3, EXOC3L2, ZNF850, ZNF790,
TMEM161A, SUGP2, MEF2B, NR2C2AP, RFXANK, BORCS8, BORCS8-MEF2B, HAPLN4, NCAN, TM6SF2, LGALS7B, ZNF284, ZNF234, ZNF224, LOC100379224, ZNF225, ZNF433, ZNF763, ZNF491, ZNF440, GPATCH1, RHPN2, FAAP24, LINC01547, KRTAP10-3,
KRTAP10-2, KRTAP10-1, TSPEAR-AS2, LRRC3, LRRC3-DT, KRTAP10-6, KRTAP10-8, KRTAP10-5, KRTAP10-4, KRTAP12-1, KRTAP12-2, KRTAP12-3, KRTAP12-4, KRTAP10-9, KRTAP10-11, CFAP410, KRTAP10-10, PDCD5, SUMO3, ZNF833P, ZNF823, SYNE4, FFAR1, F11, CD22,
EIF3K, LSM14A, LOC644189, LINC00649, LOC400684, ZNF507, DPY19L3, TEX14, ADGRE3, LINC00662, HMGN1, BRWD1-AS1, ZNF229, ZNF180, PVR, NKPD1, AP1M1, KLHL26, CRTC1, CERS1, GDF1, TMEM221, NWD1, COLGALT1, ZNF709,
B3GALT5-AS1, CPAMD8, MIR4322, EIF3G, DNMT1, S1PR2, ZNF627, OLIG2, SNORD105, SNORD105B, P2RY11, SH3BGR, SHFL, TDRD12, NUDT19, SLC7A9, RGS9BP, PDE4C, GET1, PAK4, FBL, PPP1R13L, RTN2, FOSB, PPM1N,
ERCC1, POLR1G, ZNF529, ZNF382, ZNF567, ZNF260, ZNF585B, ZNF790-AS1, ZNF585A, PKNOX1, NDUFV3, U2AF1, ARMC6, LGALS7, ZNF112, ZNF235, ZNF230, ZNF155, ZNF221, ZNF222, ZNF233, ZNF227, MIR641, ZNF563, ZNF226,
PDE9A, ZNF223, ZNF45, ZNF439, ZNF441, PICSAR, LINC00163, PFKL, AIRE, ICOSLG, PWP2, GATD3, UBE2G2, TMEM38A, CLIC6, ZNF20, PAXBP1-AS1, EPCIP, SYNJ1, CFAP298, CRYL1, MAP4K1, ACTN4, LOC728752, ZNF566,
LINC03103, ADGRE2, RRP1, LOC284837, CSTB, RRP1B, PDXK, CCNP, TTC9B, TECR, MAP3K10, TIMM29, YIPF2, LOC100505835, LINC00906, PLEKHF1, POP4, UQCRFS1, C19orf12, TMED1, MIR199A1, ACSL1, CEACAM22P, CHST8, IGSF5,
B3GALT5, MYO9B, ACP5, ZNF653, ELOF1, PRKCSH, ODAD3, CNN1, ECSIT, ELAVL3, LCA5L, RDH8, RGL3, EPOR, SWSAP1, RAB6A, TMEM205, ANGPTL8, PLPPR2, RAB3D, CBR1, SETD4, CHAF1B, MORC3, OR2T34,
CBR3, VASP, ZNF420, ZNF345, CBS, NDUFA13, YJEFN3, CILP2, TSSK6, LINC00114, INSYN2B, SLC25A42, SUGP1, ZFP42, TRIML2, SERTAD1, SERTAD3, HIPK4, PRX, PLD3, LOC100505715, ZNF878, ZNF69, SSR4P1, SLX9,
ITGB2, ITGB2-AS1, DNMT3L, CRYAA, POFUT2, LOC642852, DSCR8, DSCR4, DSCR10, LINC00160, ZNF625, ZNF44, ZNF788P, ZNF136, ZNF625-ZNF20, TCP10L, LINC00159, PAXBP1, MIS18A, EPCIP-AS1, EVA1C, SNORA80A, URB1-DT, RYR1, RBM20,
SORBS2, MIR1181, CDC37, TYK2, TRIML1, LOC100129027, TSHZ3, LINC00189, PDE4A, SLC35E1, ADAMTS10, ZNF414, PRAM1, AGPAT3, CDKN2D, KRI1, ATG4D, MIR1238, AKT2, S1PR5, PSMG1, BRWD1, MIR4760, MIR638, C19orf38,
CARM1, QTRT1, AP1M2, SLC44A2, VSTM2B, UPF1, KRTAP19-8, PPAN-P2RY11, PPAN, C3P1, CCDC159, KANK2, CKM, MARK4, PEPD, ZNF829, ZNF461, SIM2, COL18A1-AS2, MAU2, MAG, ZNF428, SRRM5, ZNF576, CADM4,
C19orf47, ZNF404, BLVRB, SRRM3, ZNF700, TFF1, TMPRSS3, TFF2, KRTAP10-7, DSCAM-AS1, KDM4B, SOD1, SCAF4, MRAP, URB1, ZNF536, MIA-RAB4B, RAB4B-EGLN2, EGLN2, SNRPA, RAB4B, MIA, AKAP8, GRIK1-AS1, ZGLP1,
FDX2, RAVER1, MBD3L1, SPATC1L, FTCD, PCBP3, COL6A1, MUC16, COL6A2, OR7G3, OR7G1, ZNF558, URI1, OR1M1, OR7G2, OR2Z1, ACTL9, LTN1, RPS28, NDUFA7, MARCHF2, RAB11B, MIR4999, ANGPTL4, RAB11B-AS1,
TRAPPC10, HNRNPM, ETS2, CD320, KRTAP11-1, KRTAP21-3, KRTAP21-2, KRTAP21-1, KRTAP7-1, MIR4748, FBXL12, ZNF846, OR7E24, ZNF699, ZNF559, ZNF177, ZNF559-ZNF177, OR7D4, ZNF812P, ZNF561, ZNF561-AS1, ZNF562, ZNF266, OR7D2, UBL5,
ZNF426, PIN1, MRPL4, CERS4, CEACAM20, ILF3-DT, DSCR9, B9D2, EXOSC5, TMEM91, BCKDHA, TGFB1, SLC37A1, ICAM1, COL5A3, MIR802, ANGPTL6, LPAR2, GMIP, PBX4, TSPAN16, SPC24, DOCK6, MCM3AP-AS1, LSS,
ZNF568, PIGP, USP16, CCT8, MAP3K7CL, RWDD2B, ZNF682, ITSN1, SHKBP1, IRGQ, PINLYP, ETHE1, LYPD3, ZNF575, PHLDB3, PLAUR, KCNN4, IRGC, SMG9, LYPD5, ZNF283, ZNF844, TFF3, TRPM2, KRTAP10-12,
SIK1, LINC00113, ACTMAP, AKAP8L, ZFP82, BACH1, KANK3, CYP2B7P, PSG8, PSG3, EID3, TXNRD1, CYYR1, MYO1F, CEACAM8, KRTAP8-1, PCP4, TTC3, DNM2, ZNF121, ZNF560, VPS26C, AXL, B3GNT8, CYP2A13,
ERICH4, DMAC2, LYPD4, DMRTC2, ARHGEF1, RPS19, CD79A, RABAC1, ATP1A3, CYP2S1, CEACAM21, CEACAM4, CEACAM7, ZNF443, CLEC4G, ICAM5, ICAM4, CD209, ATP13A1, ZNF253, ZNF101, CLEC4GP1, LINC00663, MCM3AP, OPA3,
YBEY, DIP2A-IT1, LTBP4, NUMBL, COQ8B, LINC01098, GRAP, ADAMTS1, ZNF295-AS1, ZBTB21, LINC00313, UMODL1-AS1, ATP5PF, GABPA, KRTAP20-4, KRTAP6-3, KRTAP20-1, KRTAP22-1, KRTAP22-2, KRTAP6-2, KRTAP6-1, KCNJ15, KRTAP20-3, KRTAP20-2, KRTAP13-4,
KRTAP13-3, KRTAP15-1, KRTAP13-1, MIR4327, KRTAP13-2, KRTAP27-1, KRTAP23-1, KRTAP26-1, CLDN17, LINC01426, SPTBN4, LINC00323, DSCAM-IT1, PLAC4, MIR3197, ITPKC, HEMK2, BACE2, KRTAP24-1, KRTAP25-1, LINC00307, CLDN8, LINC00314, CYP4F11, LINC00161,
MIR155, LINC00515, ICAM3, HUNK, RCAN1, CEACAM1, MRPL39, OLFM2, HNRNPUL1, CCDC97, CEACAM3, GRIK5, ZNF574, ILF3, CEACAM6, C21orf58, CEACAM5, ZNF506, ENPP6, LOC100128573, IRF2, CEP89, ZNF93, CLEC4M, FCER2,
RETN, PCP2, PET100, STXBP2, TRAPPC5, MCEMP1, XAB2, PTTG1IP, LOC100133286, PCNT, PCAT19, RIPPLY3, TEX101, PRG1, ADAMTS5, MIR4759, LOC641367, ZNF100, LINC00319, JAM2, KRTAP19-7, KRTAP19-2, KRTAP19-3, KRTAP19-1, KRTAP19-6,
KRTAP19-4, KRTAP19-5, DCTD, KCNJ6, ADARB1, LINC00111, MX2, RIPK4, TMEM253, MIR4707, RBM23, C14orf93, HAUS4, PRMT5, AJUBA, LINC00158, MIR155HG, LINC00641, GSK3A, CXCL17, ERF, ZNF526, OR5AU1, MBD3L2, MBD3L3,
MBD3L4, MBD3L5, ZNF557, DOCK2, CYP2G1P, CAMSAP3, SLC7A7, EVI5L, FLJ22184, LYPLA2P2, CLVS1, SAXO5, ZNF358, KLC3, RPGRIP1, RAB2B, TOX4, METTL3, SNORD8, SUPT16H, SNORD9, OR10G3, SALL2, PSMB5, CDH24,
CEBPE, PSMB11, MMP14, MRPL52, CYP4F2, COL18A1-AS1, ZNF90, ZNF493, OXA1L, BCL2L2, PPP1R3E, HOMEZ, PABPN1, BCL2L2-PABPN1, MIR208A, MYH7, MIR208B, SLC22A17, IL25, CMTM5, EFS, MYH6, S100B, NGDN, XRCC1,
LINC00664, SLC7A8, DYRK1A, MIR4747, UHRF1, LINC00479, CCL25, ZNF219, RNASE7, RNASE8, ARHGEF40, SLC39A2, REM2, TPPP2, NDRG2, KCNE1, MIR4323, LOC100505622, DEDD2, TMIGD2, SHD, FSD1, FLJ25758, MPND, STAP2,
LRG1, PLIN4, CTXN1, TIMM44, DAD1, RUNX1-IT1, ARHGEF18, PEX11G, MCOLN1, ELAVL1, ACIN1, HNRNPC, ZNF708, MIR1270, ZNF430, ZNF486, CD177, DPP9, DPP9-AS1, ZNF43, TIPE1, MYDGF, EBI3, OR4K14, PLIN3,
TICAM1, ACSBG2, ALKBH7, CLPP, PSPN, OR4K15, MX1, LINC00112, SEMA6B, CYP2B6, RNASE1, RNASE6, EDDM3B, METTL17, SLC19A1, CNFN, TMEM145, LIPE, RNASE2, SH3GL1, POU2F2, ANKRD24, SIRT6, CREB3L3, INSR,
ACER1, MIR7-3, MIR7-3HG, MIR4746, LRRC8E, SNAPC2, TGFBR3L, CYP2F1, EDDM3A, PIP4P1, APEX1, KLHL33, OSGEP, OR4K17, RNASE10, PNP, OR11H4, OR4N5, SNORD126, TTC5, RPPH1, CCNB1IP1, OR11H6, MLLT1, TEP1,
RNASE12, OR11G2, OR4K13, ZNF714, ZNF431, ZNF85, ZNF738, RANBP17, GATAD2A, AP1G2, ZFHX2, THTPA, JPH4, DHRS2, ZNF208, ZNF626, NRTN, NDUFA11, YJU2, PRR22, CATSPERD, ABCG1, MICOS13, RPL36, HSD11B1L,
LONP1, ARRDC5, GTF2F1, VMAC, CAPS, MIR3940, KHSRP, SH2D3A, GPR108, TRIP10, ZNF98, ZNF729, ZNF676, MIR4307, ZNF492, GOLGA2P9, OR6S1, FBN3, LMTK1, PAFAH1B3, CIC, PRR19, LRP10, ZNF317, ADGRE4P,
CHAF1A, PLIN5, WDR88, RNASE3, RNASE9, RNASE11, C14orf119, CHD8, DOP1B, DHRS4-AS1, OR10G2, OR4E2, SAFB2, TNFSF14, TUBB4A, ZNRF4, DENND1C, CRB3, ZNF724, DUS3L, SLC25A23, SLC25A41, LOC100128568, RANBP3, VAV1,
C3, ABHD4, RFX2, ZNF91, MEGF8, PRDM15, LOC339622, HDGFL2, MAP2K7, SHANK2, APP, PNPLA6, UMODL1, TINCR, DHRS4L1, CTSG, GZMH, GZMB, CMA1, CD70, CBLN3, TNFSF9, RNASE2CP, CTNND2, NFATC4,
ZNF728, NKAIN2, FAM3B, RIPK3, RNASE13, PARP2, MTG1, PTPRS, ANG, RNASE4, MAP2K2, HLCS, NRL, CPNE6, LINC00645, KHNYN, SDR39U1, ZNF99, NYNRIN, FUT6, ADCY4, LTB4R, CIDEB, LTB4R2, WDR4,
GRIK1-AS2, CACTIN-AS1, TBXA2R, GIPC3, MIR637, DAPK3, FITM1, DCAF11, EMC9, PSME2, PSME1, PCK2, OR4L1, PRMT2, CARMIL3, SAFB, RABGAP1L, GALNT13, TJP3, APBA3, MATK, MRPL54, RAX2, KEAP1, NMRK2,
CACTIN, PIP5K1C, FUT3, FUT5, NOVA1, TENM3, PCYT1B, DOHH, FAM149A, NOP9, TLE6, MFSD12, TEKTIP1, HMG20B, FCGBP, UBXN6, PLEKHJ1, MIR1227, AMH, MIR4321, RNF31, CHMP4A, NEDD8, NEDD8-MDP1, REC8,
TM9SF1, IPO4, GMPR2, TSSK4, MDP1, TINF2, IRF9, GNA15, S1PR4, NCLN, ATCAY, TLE5, SMIM24, FZR1, GADD45B, LMNB2, TIMM13, SPPL2B, LSM7, RABGGTA, TGM1, DHRS1, ZNF556, ZNF554, ZNF555,
ZNF57, ZNF77, SGTA, SLC39A3, DIRAS1, THOP1, ULK4, OAZ1, JSRP1, PEAK3, LINGO3, SF3A2, DOT1L, ZFR2, CELF5, ZBTB7A, SNORD37, EEF2, IGSF3, TMPRSS9, TIAM1, ZNF726, PIAS4, LINC00290, DHRS4,
TMPRSS2, IZUMO4, CCNE1, AP3D1, HAVCR1P1, GRIK1, SPRR2G, SPRR2F, SPRR2C, ZNF681, LELP1, PRR9, MOB3A, ADAT3, SCAMP4, ZNF254, CNN2, MISP, ERG, PALM, R3HDM4, ZNF257, MIR4745, AZU1, LDLR,
PTBP1, MIR3187, PLPPR3, CFD, ELANE, MED16, PRTN3, TLE2, RPSA2, ADGRE1, SPRR1B, SPRR2E, SPRR2D, SPRR2A, SPRR2B, MKNK2, CSNK1G2-AS1, BTBD2, DIP2A, NFIC, ARHGAP45, GRIN3B, TMEM259, ABCA7, DSCAM,
WDR18, GAMT, GNA11, POLRMT, HCN2, RNF126, FGF22, BSG, SLC25A37, RPS15, C19orf25, APC2, PCSK4, REEP6, ADAMTSL5, DAZAP1, RUNX1, MBD3, MEX3D, CSNK1G2, EFNA2, FAM174C, ABHD17A, KLF16, NDUFS7,
MUM1, ZNF429, LORICRIN, PGLYRP3, PGLYRP4, GZMM, CDC34, LOC284395, TPGS1, CIMAP1D, SIPA1L3, MADCAM1, POLR2E, PLK5, ZNF675, UQCR11, ATP5F1D, MIDN, PSG10P, PSG1, CIRBP-AS1, KISS1R, GPX4, PRSS57, C2CD4C,
C2CD2, CYP2A7, LOC100288123, MIR1909, REXO1, GRAPL
